Organism: Xenopus tropicalis
Source: Gene Ontology annotations
Aspect: molecular function
Evidence codes: IEA electronic annotation

Genes annotated directly (1):
- nsdhl: enables, IEA

GO term: 3-beta-hydroxysteroid dehydrogenase [NAD(P)+]/C4-decarboxylase activity
Catalysis of the reaction: a 3-beta-hydroxysteroid-4-alpha-carboxylate + NADP+ = a 3-oxosteroid + CO2 + NADPH.
Identifier: GO:0000252
Synonyms: 3beta-hydroxy-4beta-methyl-5alpha-cholest-7-ene-4alpha-carboxylate:NAD(P)+ 3-oxidoreductase (decarboxylating); C-3 sterol dehydrogenase (C-4 sterol decarboxylase) activity
Parent terms: is a steroid dehydrogenase activity, acting on the CH-OH group of donors, NAD or NADP as acceptor
